GO term: protein phosphopantetheinylation
Species: Candida albicans SC5314
Database: Gene Ontology annotations
Description: The modification of a protein amino acid by phosphopantetheinylation.
Identifier: GO:0018215
Synonyms: protein amino acid phosphopantetheinylation
Parent terms: is a protein modification process
Child terms with annotated genes: peptidyl-serine phosphopantetheinylation (1)
Aspect: biological process
Evidence codes: IGI genetic interaction

Genes annotated directly (1):
- LYS5 (holo-): acts upstream of or within, IGI with SGD:S000003122 PMID:14745782
